protein N-linked glycosylation
Danio rerio, ZFIN single-gene phenotypes, by affected structure or process

A protein glycosylation process in which a carbohydrate or carbohydrate derivative unit is added to a protein via the N4 atom of an asparagine residue.

Identifier: GO:0006487
Synonyms: protein amino acid N-linked glycosylation
Parent terms: is a glycoprotein biosynthetic process
Child terms with annotated genes: dolichol-linked oligosaccharide biosynthetic process (1)
Aspect: biological process

Genes whose perturbation gives this phenotype (4):
- trappc11 (trafficking protein particle complex subunit 11): (disrupted) trappc11<hi1532bTg/hi1532bTg>; lri500Tg ZDB-PUB-160226-3
- pmm2 (phosphomannomutase 2): (decreased occurrence) WT + MO2-pmm2 ZDB-PUB-120909-7
- cog4 (component of oligomeric golgi complex 4): (process quality) cog4<b1311/b1311> ZDB-PUB-190515-5; (process quality) cog4<b1312/b1312> ZDB-PUB-190515-5
- tmem165 (transmembrane protein 165): (disrupted) WT + MO2-tmem165 ZDB-PUB-150123-8

Further genes annotated to more specific terms (1):
mpi
